GO term: CUG codon-amino acid adaptor activity
Species: Candida parapsilosis CDC317
Database: Gene Ontology annotations
Description: A triplet codon-amino acid adaptor activity that recognizes a CUG codon.
Identifier: GO:0033420
Synonyms: CTG codon-amino acid adaptor activity
Parent terms: is a triplet codon-amino acid adaptor activity
Aspect: molecular function
Evidence codes: ISM sequence model

Genes annotated directly (1):
- tS(CAG)1: enables, ISM PMID:9023104
